# FOXH1 (forkhead box H1)

Organism: Homo sapiens
Source: ChEA3 tissue library, upper GI
Content: genes co-expressed with the factor in samples of this tissue

Co-expressed genes (300):
PRSS54, FAM153A, RPS10P20, AC010677.5, ZSCAN18, AC012671.2, RP11-241F15.10, CFAP144P1, RP11-404O13.4, RPS20P24, PPIAL4A, POTEB3, FCRL1, RPS4XP23, RP11-420H19.3, RP11-306I1.1, SPMIP4, CRYBB3, C19orf25, PLCH1, RP3-347M6.1, BTG3P1, WNT5B, RPL18AP3, CCDC200,
FAM238B, CERT1, TNNT3, DGCR6, ATP6AP1, POTEH, FBXO42, FAM220A, TNFRSF25, MNX1, FAM120B, BCORL1, ARHGAP30, MOG, KIAA0319L, WSB1, LRRC37A7P, C16orf86, RP3-455J7.3, TMEM89, IVD, POLE4, ZCRB1, PMS2, HAUS7,
WAC, AP000275.65, ELF2, TECPR2, CAPN12, EID2, UNC5C, POLR3G, ZNF169, CACNA2D3, AC018463.5, LENG9, ACTR6, AC011380.8, BST1, NUDT16, RPL28, CHKB, PCDHGB9P, APRT, SHCBP1L, RPL7AP30, FGFR3, RPL38, GEMIN7,
ZNF841, ARL3, POFUT4, PLAC8, CMAS, MYO19, UPK3BL1, DALRD3, RTCA, XXBAC-BCX105D18.9, SYT5, POLR2L, SHTN1, ODAD4, PPT2-EGFL8, HRH4, CASKIN1, AC016727.3, GLUD1P2, PRAMEF14, C11orf98, TIGD6, LRRC37A9P, MKKS, CCT6B,
FAM185BP, JRKL, ZNF320, ZDHHC1, GET4, ZCCHC9, TMEM161A, RPS23P10, NAGK, DSCR8, PRPF38B, RPS18, PFN1P8, AGBL5, DEGS2, ZPLD1, RP11-624J6.2, CTD-2206N4.4, ANKRD20A7P, AC018892.9, ANAPC4, JKAMP, C8orf89, ILDR1, DRC10,
RNF121, P2RY11, RP1L1, ANKAR, RPL12P38, ZNF780B, RYK, LMBRD1, MTDH, MCPH1, TCF24, AL136097.1, CCDC74BP1, DHRS2, RPP40, PPP1R1B, TRPV4, DACT1, LIN28B, NUP58, BAIAP3, ZNF440, FAM106A, CATSPER2P1, HINFP,
CARTPT, RGS11, RP3-342P20.2, IGF2, HERPUD2, RP11-687F6.4, CYP2W1, MRS2, SORBS3, SLC25A16, ARHGEF19, ADM2, RP11-293G6__B.8, GS1-541M1.2, RPS3AP33, PSMA2, SLC35H1, NCOA6, RPL5P15, AFG3L2P1, GPC2, MKRN9P, RP11-401E5.2, TMED8, RPL17-C18orf32,
PIPOX, BTN2A3P, CST8, DNAH17, PBDC1, KHDC1L, CSNK2B, AC007325.4, TAF1A, IKZF4, FGF9, HYAL4, COX5A, CDH12, ZNRF2P1, PPT2, RP11-296A18.5, RPL23AP12, PROCA1, HDAC10, OR14C36, GAPT, AC062022.1, ATP5F1E, HSP90AB6P,
PLA2G4B, RHOT1P3, DUTP3, RHBG, BMP8A, GPX1P2, RP11-9J18.1, ARHGAP24, SIRPD, AC018463.4, CRIPAK, PRDX2P1, C10orf143, PHKG1, ELP6, YTHDF2, SALL4, FIS1, LSMEM2, RAD9A, RPE65, MGST1, GRIP1, SELENOH, RNASEK-C17orf49,
TMCC1, AC107081.1, RFPL2, RTN3P1, AC006994.3, DNAI4, TMEM108, PRLHR, AGMO, NAA80, RP11-371A22.1, LDHBP1, CTD-3105H18.4, NFKBID, ADAMTSL5, MIF, YTHDC1, RP11-360D2.2, SOD1, GARIN5A, STX10, LRRC4C, GLMN, PI4KAP2, RINT1,
LRSAM1, PCDHA3, PKIA, SYK, CH17-5A7.1, TLCD5, AC092610.12, CIMIP2A, SLC35E2B, HACL2, COX7A2, IGF2BP1, AC254952.1, TBR1, TERB1, BOLA2, CABP7, TMEM256, ANKRD13A, TEKT2, TOP6BL, BDH1, KLHL32, DRAM2, RP11-309P22.1,
TOMM5, NACA4P, RPL10P3, CENATAC, C20orf96, BNIP3L, DLGAP2, PSTPIP1, RPL36A, GCNT1P3, ZNF43, RP11-331G2.6, ARHGEF38, DENND6B, MED15P9, RABGAP1L, THAP1, ZNF826P, ATG5, DRGX, CHRNE, CTD-2301A4.3, SPICE1, COMMD2, RP11-566K19.12
